Organism: Mus musculus
Source: MSigDB 2026.2.Mm, GO biological process

Members (32):
Traf6, Unc93b1, Pld4, Rsad2, Hmgb1, Pld3, Lyn, Havcr2, Slc15a4, Msr1, Myd88, Pik3ap1, Rab7b, Epg5, Irak4, Egfr, Irak1, Gramd4, Rtn4, Irf5, Tlr9, Treml4, Tasl, Ppt1, Tnip2,
Zdhhc3, Nr1h4, Adcy7, Ptpn22, Syk, Cd300ld3, Ptprs

Gene list: GOBP_TOLL_LIKE_RECEPTOR_9_SIGNALING_PATHWAY
toll-like receptor 9 signaling pathway
Exact source: GO:0034162
